Organism: Schizosaccharomyces pombe
Source: PomBase single-locus phenotype annotations

Genes whose perturbation gives this phenotype (4):
- alp14 (microtubule polymerase alp14): alp14delta (deletion, microscopy) PMID:22696680; alp14delta (deletion, microscopy) PMID:33925026; alp14-26 (amino_acid_mutation, Not assayed or wild type, microscopy) PMID:31618856
- klp6 (kinesin-8 family plus-end directed microtubule motor Klp6): klp6delta (deletion, microscopy) PMID:33925026
- mal3 (microtubule-binding protein Mal3): mal3-S147A,S151A (amino_acid_mutation, Not assayed or wild type, microscopy) PMID:22134091; mal3-S147E (amino_acid_mutation, Not assayed or wild type, microscopy) PMID:22134091; mal3-S147E,S151E (amino_acid_mutation, Not assayed or wild type, microscopy) PMID:22134091
- nda3 (beta-1 tubulin): nda3-TB101 (amino_acid_mutation, Not assayed or wild type, microscopy) PMID:33925026

Phenotype: decreased microtubule polymerization
A cellular process phenotype observed in the vegetative growth phase of the life cycle in which microtubule polymerization, i.e. the addition of tubulin dimers, occurs to a lesser extent than normal.
Identifier: FYPO:0005681
Synonyms: decreased microtubule growth; decreased microtubule polymerisation; decreased microtubule polymerization during vegetative growth; reduced microtubule polymerization
Parent terms: is a abnormal microtubule polymerization during vegetative growth
